# INHBC

Organism: Homo sapiens
Source: Harmonizome dataset Pathway Commons Protein-Protein Interactions
Set type: interacting protein
Association: protein-protein associations from low-throughput or high-throughput protein-protein interaction data
Measurement: association by data aggregation

inhibin, beta C. This gene encodes the beta C chain of inhibin, a member of the TGF-beta superfamily. This subunit forms heterodimers with beta A and beta B subunits. Inhibins and activins, also members of the TGF-beta superfamily, are hormones with opposing actions and are involved in hypothalamic, pituitary, and gonadal hormone secretion, as well as growth and differentiation of various cell types. [provided by RefSeq, Jul 2008] (NCBI Entrez Gene Database, 3626)

Genes (20):
ACVR1, ACVR1B, ACVR2A, ACVR2B, BAMBI, CGA, FKBP1A, FSHB, HNF4A, HRAS, INHBA, INHBB, MAP3K7, MAP3K7CL, NRAS, RRAS, SMAD1, SMAD2, SMAD3, SMAD9

Link: http://www.ncbi.nlm.nih.gov/gene/3626
